Compounds and their targets, Probes & Drugs
Organism: Homo sapiens
Each line gives the genes, then the name.

POL (biochemical pActivity 5.08) -> tenofovir diphosphate
POL (biochemical pActivity 5.08) -> PD243579
POL (biochemical pActivity 5.09); CYA (biochemical pActivity 7.66) -> ADEFOVIR DIPHOSPHATE
POL (biochemical pActivity 5.14) -> PD180309
POL (biochemical pActivity 5.14) -> PD180332
POL (biochemical pActivity 5.16) -> PD180333
POL (biochemical pActivity 5.16) -> HI-281
POL (biochemical pActivity 5.16) -> ISODISPAR B
POL (biochemical pActivity 5.19) -> HI-242
POL (biochemical pActivity 5.22) -> PD180311
POL (biochemical pActivity 5.22) -> LS-75
POL (biochemical pActivity 5.22); TYR (cellular pActivity 5.31) -> PD182217
POL (biochemical pActivity 5.23) -> PD180308
POL (biochemical pActivity 5.24) -> PD180338
POL (biochemical pActivity 5.24) -> HI-172
POL (biochemical pActivity 5.25) -> HI-280
POL (biochemical pActivity 5.27) -> PD096023
POL (biochemical pActivity 5.27) -> PD181276
POL (biochemical pActivity 5.29) -> PD242732
POL (biochemical pActivity 5.3) -> ICX5600061
POL (biochemical pActivity 5.3) -> PD180313
POL (biochemical pActivity 5.32) -> PD180315
POL (biochemical pActivity 5.32) -> V-165
POL (biochemical pActivity 5.35) -> PD178929
POL (biochemical pActivity 5.35) -> PD180329
POL (biochemical pActivity 5.36) -> PD178859
POL (biochemical pActivity 5.38) -> WAY-607354
POL (biochemical pActivity 5.39) -> PD243660
POL (biochemical pActivity 5.41) -> PD179650
POL (biochemical pActivity 5.41) -> PT-106
POL (biochemical pActivity 5.42) -> TALVIRALINE
POL (biochemical pActivity 5.5) -> PD180376
POL (biochemical pActivity 5.5); BRD4 (biochemical pActivity 6.25) -> PD144669
POL (biochemical pActivity 5.52) -> PD244481
POL (biochemical pActivity 5.55) -> LOVIRIDE
POL (biochemical pActivity 5.56) -> PD005232
POL (biochemical pActivity 5.57) -> PD180314
POL (biochemical pActivity 5.57); POLB (biochemical pActivity 5.89) -> ddCTP
POL (biochemical pActivity 5.6) -> PD178959
POL (biochemical pActivity 5.62) -> PT-312
